# rivastigmine

Organism: Homo sapiens
Source: DSigDB
Evidence: text mining of abstracts

Genes named with it (8):
- AATF (apoptosis antagonizing transcription factor): PMID 22717054, 20392862, 24475704, 22044027, 23866514, 21977379
- ACHE (acetylcholinesterase (Yt blood group)): PMID 24475704, 23291013, 21592058, 22044027, 21624391, 22536070
- APP (amyloid beta precursor protein): PMID 23112420, 21799757, 23691792, 23691792, 24762947, 20981484
- CYP2C8 (cytochrome P450 family 2 subfamily C member 8): PMID 21630031, 23206182, 23206182, 23408070, 20406225
- DDR2 (discoidin domain receptor tyrosine kinase 2): PMID 22683665, 23948788, 20658794, 22467182, 21088041, 20406225
- MAOB (monoamine oxidase B): PMID 22778810, 20981484, 23410161, 23410161, 20555137, 24464490
- MTR (5-methyltetrahydrofolate-homocysteine methyltransferase): PMID 23069874, 21846692, 23801231, 22230648, 21975787, 24343792
- SGCA (sarcoglycan alpha): PMID 20502014, 20828359, 21282280, 23982674, 20847636, 19929593
